Transcription factor: ZBTB8A (zinc finger and BTB domain containing 8A)
Organism: Homo sapiens
Source: TFLink, small- and large-scale evidence (part 2 of 2)

Targets, continued:
MTHFD1, MTHFD1L, MTHFD2L, MTHFR, MTHFS, MTMR1, MTMR10, MTNR1A, MTO1, MTRF1, MTURN, MTUS2, MUS81, MVB12A, MVD, MXD1, MXD4, MXI1, MYADM, MYBBP1A, MYC, MYCBP2, MYCL, MYL12B, MYL6,
MYLK, MYNN, MYO10, MYO15A, MYO18A, MYO1C, MYO1D, MYO1E, MYO3A, MYO6, MYO9A, MYOCD, MYORG, MZT2A, MZT2B, NAA15, NAA16, NAA35, NAALAD2, NAB1, NAB2, NACA, NACAD, NACC2, NADK,
NAGK, NAGPA, NALF2, NANOS3, NAPB, NAPG, NAPSA, NARF, NAV2, NAXE, NBEAL2, NBPF11, NBPF19, NBPF3, NCAPD2, NCAPG2, NCAPH2, NCBP2, NCBP2AS2, NCKAP1L, NCKAP5L, NCOA1, NCOA5, NCOA7, NCOR2,
NCR3LG1, NDE1, NDNF, NDRG1, NDRG2, NDUFA10, NDUFA7, NDUFAF3, NDUFAF6, NDUFB10, NDUFB3, NDUFB6, NDUFC1, NDUFC2, NDUFC2-KCTD14, NDUFS1, NDUFS3, NDUFS7, NDUFV1, NDUFV3, NECAB2, NECAB3, NECAP2, NECTIN1, NECTIN3,
NELFB, NELFE, NELL2, NEMP1, NENF, NEO1, NET1, NETO2, NEURL1B, NEURL4, NF1, NFATC1, NFATC3, NFATC4, NFE2, NFE2L1, NFE2L2, NFE2L3, NFIA, NFIB, NFIL3, NFKB1, NFKB2, NFKBIA, NFKBIB,
NFKBIZ, NFX1, NFYC, NGRN, NHLRC2, NHLRC3, NHS, NHSL3, NIBAN1, NIBAN3, NIN, NINJ1, NIPA2, NIPAL4, NKAIN1, NKX2-1, NKX3-2, NKX6-1, NLE1, NLGN1, NMB, NME2, NME4, NMNAT1, NMRAL1,
NMRK1, NMU, NOC3L, NOC4L, NOG, NOL3, NOL4, NOL4L, NOL6, NOL8, NOM1, NOP14, NOP9, NOS3, NOSIP, NOTCH2NLA, NOVA1, NPAS3, NPAT, NPC1, NPC2, NPEPPS, NPHS1, NPNT, NPPC,
NPRL3, NPW, NQO1, NR0B2, NR1D1, NR2F1, NR2F2, NR2F6, NR3C1, NR3C2, NR4A1, NR4A2, NR5A2, NREP, NRGN, NRN1, NRP1, NSD1, NSD2, NSD3, NSDHL, NSFL1C, NSG1, NSMCE3, NSMCE4A,
NSRP1, NSUN6, NT5C2, NT5C3B, NT5DC2, NT5E, NT5M, NTAQ1, NTN1, NTRK2, NUB1, NUBPL, NUCB2, NUCLEOLIN, NUDCD1, NUDT14, NUDT16L1, NUDT17, NUDT18, NUDT19, NUDT2, NUDT9, NUF2, NUP107, NUP133,
NUP42, NUP43, NUP54, NUP58, NUP62, NUPR1, NUS1, NUTF2, NXF1, NXN, NXNL2, NXPH1, NYAP1, ODAD1, ODAD2, ODC1, ODF2, ODF2L, ODR4, OFD1, OGFRL1, OGT, OLA1, OLFM1, OLFML2B,
OMA1, OPA3, OPHN1, OPN3, OPTN, ORAI1, ORC5, OSBP2, OSBPL11, OSBPL3, OSBPL8, OSBPL9, OSCP1, OSGEPL1, OSR2, OSTF1, OTUB2, OTUD3, OTUD4, OTULINL, OXR1, OXSR1, P2RX4, P2RX5, P2RY2,
P3H1, P4HA1, P4HTM, PA2G4, PAAF1, PABPC1, PABPC1L, PABPC4, PABPN1, PACSIN2, PACSIN3, PAFAH1B1, PAFAH1B2, PAFAH2, PAK1IP1, PALD1, PALLD, PALM2AKAP2, PALM3, PAM, PANK2, PAQR3, PAQR4, PAQR8, PARD3,
PARD3B, PARD6B, PARM1, PARN, PARP1, PARP12, PARP2, PARP3, PARP6, PARP8, PARP9, PARS2, PATJ, PAX1, PAX9, PAXX, PBRM1, PBX2, PBX3, PC, PCBD2, PCBP1, PCBP2, PCDH8, PCDHAC1,
PCDHGC3, PCED1A, PCED1B, PCGF1, PCGF2, PCGF5, PCID2, PCIF1, PCLAF, PCLO, PCM1, PCMT1, PCMTD2, PCNA, PCNX2, PCOLCE, PCSK1, PCSK7, PCYOX1, PCYT2, PDAP1, PDCD10, PDCD11, PDCD2, PDCD5,
PDE12, PDE1B, PDE3B, PDE4D, PDE8A, PDF, PDGFA, PDHB, PDIA4, PDIA6, PDIK1L, PDK2, PDLIM1, PDLIM3, PDLIM7, PDP1, PDPK1, PDRG1, PDS5A, PDSS2, PDXDC1, PDXK, PDZD2, PDZD4, PDZD9,
PEDS1, PEDS1-UBE2V1, PELI1, PELI2, PELI3, PELO, PER1, PEX10, PEX11A, PEX14, PEX16, PFKFB3, PFKFB4, PFKL, PFN1, PFN2, PGAM1, PGBD1, PGBD3, PGBD5, PGCKA1, PGD, PGF, PGGT1B, PGM5,
PGRMC2, PHACTR2, PHAF1, PHB1, PHC2, PHF10, PHF19, PHF20, PHF21A, PHF23, PHF6, PHKG2, PHLDA1, PHLDA3, PHLDB1, PHLPP1, PHLPP2, PHOSPHO2, PHRF1, PHTF1, PHYH, PHYHIPL, PI4K2B, PI4KA, PICALM,
PIERCE2, PIGF, PIGO, PIGP, PIGQ, PIGU, PIK3C2B, PIK3R1, PIM1, PIM2, PIM3, PIN4, PINK1, PINX1, PIP4K2A, PIP4P1, PIP5K1B, PIP5KL1, PIPOX, PIR, PITPNC1, PITPNM1, PITRM1, PITX1, PIWIL4,
PKD1, PKD2, PKD2L2, PKM, PKMYT1, PKN3, PKNOX1, PKP4, PLA2G12A, PLAA, PLAAT1, PLAAT3, PLAGL2, PLCB1, PLCB4, PLCG1, PLCG2, PLCL2, PLCXD1, PLD1, PLD2, PLEC, PLEKHA3, PLEKHA5, PLEKHA8,
PLEKHG1, PLEKHG5, PLEKHH1, PLEKHH2, PLEKHO1, PLGRKT, PLK1, PLK3, PLPBP, PLSCR4, PLXNA4, PLXNC1, PLXND1, PMEL, PMEPA1, PMM1, PMP22, PMS2, PNKP, PNMA2, PNMT, PNP, PNPLA2, PNPLA6, PNRC1,
POC1A, POFUT1, POFUT3, POGK, POGLUT3, POLA1, POLD1, POLDIP2, POLE, POLE2, POLG, POLM, POLN, POLR1C, POLR1D, POLR1H, POLR2D, POLR2H, POLR2J, POLR2J3, POLR3C, POLR3G, POM121, POMGNT2, POMP,
POMT2, POP4, POPDC1, POPDC3, POT1, POU3F1, POU3F2, PPARA, PPARG, PPDPF, PPFIA3, PPHLN1, PPIB, PPIC, PPIL6, PPIP5K2, PPM1D, PPM1E, PPM1L, PPP1R11, PPP1R13B, PPP1R14C, PPP1R15B, PPP1R16A, PPP1R3D,
PPP1R3E, PPP1R42, PPP2CB, PPP2R1B, PPP2R2C, PPP2R2D, PPP2R3B, PPP2R3C, PPP2R5A, PPP2R5C, PPP3CA, PPP3R1, PPP4R1, PPP4R2, PPP4R3A, PPP4R4, PPP5D1P, PPP6C, PPT1, PRDM10, PRDM11, PRDM15, PRDM2, PRDM4, PRDM5,
PRDM8, PRDX1, PRELID3A, PRELID3B, PREP, PRICKLE1, PRICKLE3, PRKAA1, PRKACA, PRKACB, PRKAG2, PRKAR2B, PRKCA, PRKCB, PRKCD, PRKCE, PRKCH, PRKD2, PRKD3, PRMT2IP, PRMT6, PROK2, PRORP, PROSER1, PROSER2,
PRPF18, PRPF3, PRPF40A, PRPH, PRR14L, PRR5, PRR5-ARHGAP8, PRRC2B, PRRG2, PRRT2, PRSS16, PRSS23, PRSS27, PRTG, PRUNE2, PRXL2A, PRXL2C, PSCA, PSD3, PSENEN, PSMA1, PSMA5, PSMA7, PSMB7, PSMB9,
PSMC2, PSMC3, PSMD12, PSMD6, PSMD8, PSME1, PSME4, PSMF1, PSMG1, PSMG2, PSMG3, PSTK, PTBP1, PTBP2, PTBP3, PTCD1, PTEN, PTGES2, PTGES3, PTHLH, PTK2, PTK6, PTK7, PTMA, PTMS,
PTOV1, PTPA, PTPMT1, PTPN13, PTPN18, PTPN2, PTPN6, PTPRA, PTPRB, PTPRG, PTPRO, PTRH1, PTTG1IP, PUDP, PUF60, PUM2, PURA, PURB, PUS7L, PUSL1, PXT1, PYCR3, PYGO1, PYGO2, PYROXD1,
QKI, QPCT, QRFPR, QRICH1, QSER1, QTMAN, R3HCC1, R3HDM2, RAB10, RAB11B, RAB11FIP5, RAB14, RAB18, RAB21, RAB26, RAB28, RAB39A, RAB40B, RAB43, RAB5B, RAB5IF, RAB6B, RABGEF1, RABL6, RAC1,
RAC3, RACGAP1, RACK1, RAD17, RAD21L1, RAD23B, RAD51, RAD51AP1, RAD51D, RAD52, RAD9A, RAD9B, RAF1, RAI1, RALGAPA2, RALGPS1, RALGPS2, RAN, RANBP1, RANBP17, RANBP9, RAP1B, RAP1GAP2, RAP2B, RAPGEF6,
RAPH1, RARA, RARB, RASA2, RASAL2, RASD1, RASEF, RASGEF1A, RASGEF1B, RASGRF1, RASGRF2, RASGRP1, RASGRP4, RASL10B, RASL11A, RASSF10, RASSF2, RASSF3, RASSF5, RASSF6, RASSF7, RASSF9, RAVER2, RB1, RB1CC1,
RBBP5, RBBP7, RBBP9, RBCK1, RBFA, RBFOX2, RBKS, RBL1, RBL2, RBM15, RBM17, RBM18, RBM27, RBM28, RBM33, RBM38, RBM39, RBM42, RBM43, RBM47, RBMS1, RBP1, RBPJ, RBX1, RCAN1,
RCAN2, RCC1, RCC2, RCCD1, RCL1, RCN1, RCN2, RCOR1, RDH10, RDH13, RDH14, RDM1, RDX, RECQL5, RELA, RELL1, RELN, RELT, REPIN1, REPS1, REPS2, RESF1, REST, RETREG2, REV1,
REV3L, REX1BD, RFC1, RFC2, RFC4, RFFL, RFLNA, RFTN1, RFX3, RFXAP, RGMA, RGP1, RGS14, RGS20, RGS5, RGS9, RHBDF1, RHBDF2, RHEB, RHEBL1, RHOG, RHOQ, RHOT1, RIC8A, RILPL1,
RIMKLA, RIMKLB, RIMS1, RIMS2, RIOK3, RIPOR1, RIPPLY2, RLIG1, RMC1, RMI1, RMND5B, RNASEH1, RNASEH2B, RNASEH2C, RND1, RNF115, RNF123, RNF125, RNF126, RNF13, RNF130, RNF135, RNF138, RNF14, RNF141,
RNF145, RNF157, RNF166, RNF168, RNF182, RNF19B, RNF207, RNF214, RNF215, RNF216, RNF217, RNF24, RNF38, RNF4, RNF44, RNF7, RNF8, RNMT, RNPS1, RO60, ROBO2, ROBO3, ROCK2, ROGDI, ROM1,
ROR1, ROR2, RORA, RP2, RP9, RPA1, RPAP2, RPAP3, RPF2, RPGRIP1, RPIA, RPL10A, RPL27, RPL35A, RPL36, RPL38, RPL39L, RPL5, RPL7, RPLP1, RPP38, RPS12, RPS16, RPS19, RPS21,
RPS24, RPS28, RPS29, RPS3, RPS4X, RPS6KA1, RPS6KA5, RPS7, RRAGA, RRAGC, RRAGD, RRAS2, RRM1, RRP1B, RRP9, RSAD1, RSF1, RSPH3, RTL5, RTL6, RTL8A, RTTN, RUBCN, RUFY2, RUFY3,
RUNDC3B, RUNX1, RUNX1T1, RUNX2, RUNX3, RUSC1, RUSF1, RUVBL1, RWDD2B, RWDD4, RYBP, RYK, RYR2, RYR3, S100A10, S100A11, S100A2, S100A4, S100PBP, SAAL1, SAC3D1, SALL1, SAMD11, SAMD3, SAMD4B,
SAMD5, SAP130, SAP30, SAR1B, SATB2, SAXO1, SAYSD1, SBNO2, SCAF1, SCAF11, SCAF4, SCAF8, SCAMP1, SCAMP5, SCARB1, SCD5, SCG3, SCMH1, SCML2, SCN1B, SCN3B, SCN5A, SCN8A, SCN9A, SCNM1,
SCO2, SCRIB, SCUBE2, SCUBE3, SCYL1, SDC1, SDC4, SDF4, SDHAF3, SDK1, SDK2, SDR39U1, SEC11A, SEC13, SEC14L1, SEC16A, SEC22B, SEC23A, SEC61A2, SEC62, SEC63, SECISBP2, SECISBP2L, SEH1L, SEL1L2,
SELENBP1, SELENOH, SELENOK, SEMA3B, SEMA3C, SEMA4B, SEMA6A, SEMA7A, SENP2, SENP8, SEPHS1, SEPTIN1, SEPTIN10, SEPTIN2, SEPTIN3, SEPTIN5, SEPTIN8, SEPTIN9, SERAC1, SERF2, SERINC2, SERINC5, SERP1, SERPINE2, SERPINI1,
SERTAD2, SERTAD4, SERTM1, SESN1, SESTD1, SET, SETBP1, SETD7, SETDB1, SETDB2, SF3A1, SF3B2, SF3B4, SFMBT1, SFR1, SFRP5, SFSWAP, SFT2D3, SFXN4, SGCB, SGK1, SGK3, SGMS1, SGMS2, SGPP1,
SGSM1, SGSM2, SH2B1, SH2B2, SH2B3, SH3BGRL2, SH3BP2, SH3D19, SH3GL2, SH3RF3, SHARPIN, SHB, SHC1, SHISAL2B, SHLD2, SHLD3, SHOC2, SHPK, SIAH1, SIAH2, SIGIRR, SIGMAR1, SIK2, SIK3, SIKE1,
SIL1, SIM1, SINHCAF, SIRT1, SIRT2, SIRT5, SIVA1, SIX2, SKIC2, SKIC8, SKIDA1, SKOR2, SKP1, SLAIN2, SLC11A2, SLC12A6, SLC15A4, SLC16A11, SLC16A13, SLC16A2, SLC16A6, SLC16A7, SLC16A9, SLC19A1, SLC1A2,
SLC1A3, SLC1A5, SLC20A2, SLC22A11, SLC22A23, SLC22A4, SLC25A10, SLC25A14, SLC25A16, SLC25A20, SLC25A21, SLC25A3, SLC25A36, SLC25A37, SLC25A4, SLC25A53, SLC25A6, SLC27A1, SLC27A6, SLC2A4RG, SLC2A6, SLC2A8, SLC30A1, SLC30A10, SLC30A3,
SLC30A7, SLC31A1, SLC31A2, SLC32A1, SLC35A4, SLC35A5, SLC35B2, SLC35D3, SLC35E2A, SLC35E2B, SLC35E4, SLC35F2, SLC35F3, SLC35F4, SLC35G2, SLC35H1, SLC38A10, SLC39A11, SLC39A14, SLC39A4, SLC39A8, SLC40A1, SLC41A2, SLC41A3, SLC43A2,
SLC44A1, SLC44A2, SLC48A1, SLC4A4, SLC5A3, SLC60A1, SLC66A2, SLC66A3, SLC67A1, SLC68A1, SLC6A1, SLC6A6, SLC6A9, SLC7A1, SLC7A2, SLC9A5, SLC9B1, SLC9D1, SLCO2A1, SLCO4A1, SLCO4C1, SLFN12, SLIT1, SLX9, SMAD1,
SMAD2, SMAD4, SMAD5, SMAD6, SMAP2, SMARCA2, SMARCD2, SMARCD3, SMC5, SMCHD1, SMDT1, SMG1, SMG5, SMG6, SMIM10, SMIM10L1, SMIM10L2A, SMIM10L2B, SMIM19, SMIM26, SMIM43, SMIM5, SMIM8, SMOC2, SMOX,
SMPD1, SMPD2, SMPD4, SMUG1, SMURF2, SMYD3, SMYD4, SMYD5, SNAI1, SNAP25, SNAP29, SNAP47, SNAPC1, SNAPC2, SNAPC3, SNAPC5, SNCAIP, SNN, SNRNP35, SNRPD3, SNX10, SNX11, SNX13, SNX16, SNX21,
SNX24, SNX30, SNX33, SNX7, SOAT1, SOBP, SOCS1, SOCS3, SOCS4, SOCS5, SOD1, SOD2, SORBS1, SORBS2, SORBS3, SOS1, SOWAHC, SOX18, SOX6, SOX7, SOX8, SP1, SP110, SP3, SP7,
SPAG1, SPAG4, SPAG9, SPATA1, SPATA2L, SPC24, SPCS1, SPECC1, SPESP1, SPG21, SPG7, SPHK1, SPIN1, SPIN2B, SPIN3, SPIN4, SPINT2, SPIRE1, SPMIP10, SPNS1, SPNS2, SPOUT1, SPRY1, SPRY2, SPRYD4,
SPSB1, SPSB2, SPSB4, SPTAN1, SPTBN1, SPTBN4, SPTSSA, SQOR, SQSTM1, SRCAP, SRCIN1, SRF, SRGAP1, SRM, SRP14, SRP9, SRPK1, SRPK2, SRPRB, SRR, SRRM5, SRSF2, SRSF5, SRSF9, SS18,
SS18L1, SSBP2, SSBP3, SSBP4, SSH1, SSTR5, SSX2IP, ST13, ST3GAL1, ST3GAL5, ST7, ST8SIA2, STAC, STAG2, STARD3, STARD3NL, STARD7, STARD8, STAT1, STAT3, STAU2, STC2, STEEP1, STIM2, STK11IP,
STK25, STK32A, STK32C, STK33, STK35, STK4, STK40, STMN1, STMN3, STMND1, STMP1, STN1, STOML1, STOX1, STOX2, STRA6, STRC, STUM, STX12, STX16, STX16-NPEPL1, STX17, STX4, STXBP1, STXBP5L,
SUB1, SUDS3, SUGT1, SULF1, SULT4A1, SUMO2, SUN2, SUPT3H, SUPT4H1, SUPT5H, SUPV3L1, SURF1, SURF2, SUSD1, SUV39H2, SVIL, SVOPL, SWAP70, SYCE1L, SYCE2, SYCP2, SYDE2, SYK, SYN1, SYN3,
SYNCRIP, SYNE2, SYNGAP1, SYNM, SYNPO2, SYNRG, SYT12, SYT14, SYT17, SYT7, SYTL1, SYTL3, SZRD1, TAB2, TACC3, TADA1, TAF3, TAF4, TAF5L, TAF9, TAMM41, TANGO2, TAP1, TARBP1, TARBP2,
TARS2, TASOR, TASOR2, TATDN2, TBC1D10A, TBC1D14, TBC1D15, TBC1D16, TBC1D17, TBC1D2, TBC1D22A, TBC1D24, TBC1D25, TBC1D30, TBC1D4, TBC1D7, TBC1D9, TBC1D9B, TBCD, TBK1, TBKBP1, TBL1X, TBL1XR1, TBL3, TBX18,
TBX20, TBX3, TBXA2R, TBXAS1, TBXT, TCEA1, TCEANC, TCF4, TCF7, TCF7L1, TCFL5, TCHP, TCTN3, TDH, TEAD3, TECPR2, TEDC1, TEFM, TEKT1, TEKT3, TENM3, TENT4A, TENT5A, TEP1, TERF2,
TESMIN, TET1, TEX22, TEX261, TEX30, TEX38, TEX9, TFAP2A, TFAP2C, TFAP4, TFB2M, TFCP2, TFE3, TFEB, TFPI2, TFRC, TGFB1, TGFB1I1, TGFBR3, TGFBRAP1, TGIF1, TGIF2, TGM2, THAP4, THAP8,
THEM4, THOC6, THRB, THSD4, THTPA, TIAM2, TICAM2, TIFA, TIGD3, TIGD6, TIMCC, TIMM22, TIMM23, TIMP1, TIMP2, TIPARP, TIPE3, TJP1, TJP3, TK2, TLCD1, TLCD4, TLCD4-RWDD3, TLE1, TLE4,
TLE5, TLE6, TLN1, TLR3, TLR5, TM2D2, TM7SF3, TM9SF1, TMA16, TMBIM1, TMBIM4, TMBIM6, TMC6, TMC7, TMCO1, TMED1, TMED2, TMEM101, TMEM121, TMEM121B, TMEM123, TMEM129, TMEM134, TMEM14A, TMEM167A,
TMEM170B, TMEM178B, TMEM18, TMEM185B, TMEM191C, TMEM200A, TMEM200B, TMEM200C, TMEM214, TMEM219, TMEM221, TMEM229A, TMEM242, TMEM250, TMEM268, TMEM37, TMEM41A, TMEM41B, TMEM42, TMEM43, TMEM44, TMEM50B, TMEM52, TMEM59L, TMEM62,
TMEM64, TMEM65, TMEM70, TMEM72, TMEM79, TMEM80, TMEM86A, TMEM87A, TMEM87B, TMEM9, TMEM91, TMEM98, TMEM9B, TMLHE, TMSB10, TMSB15A, TMSB15B, TMSB4X, TMT1A, TMT1B, TMTC4, TNFAIP1, TNFRSF10B, TNFSF12, TNIK,
TNK2, TNNC2, TNNT1, TNPO2, TNRC18, TNRC6B, TNRC6C, TNS2, TOB1, TOLLIP, TOM1L1, TOM1L2, TOMM22, TOP1MT, TOP2B, TOP6BL, TOPORS, TOR1A, TOR1B, TP53BP2, TP53I11, TP53INP1, TPD52, TPD52L1, TPD52L2,
TPGS2, TPI1, TPK1, TPM4, TPMT, TPPP, TPR, TPRN, TRA2A, TRABD2B, TRADD, TRAF1, TRAF5, TRAM2, TRAP1, TRAPPC11, TRAPPC13, TRAPPC2, TRAPPC2B, TRAPPC3, TRIB1, TRIB2, TRIM15, TRIM16L, TRIM23,
TRIM24, TRIM33, TRIM36, TRIM39, TRIM47, TRIM56, TRIM58, TRIM59, TRIM7, TRIM9, TRIO, TRIOBP, TRIP12, TRIP13, TRIP4, TRIR, TRMO, TRMT1, TRMT11, TRMT2A, TRMT9B, TRMU, TRNAU1AP, TROAP, TRPV4,
TSACC, TSC22D1, TSC22D2, TSEN15, TSEN34, TSEN54, TSFM, TSGA10, TSHZ3, TSKU, TSNARE1, TSNAX, TSNAX-DISC1, TSPAN12, TSPAN14, TSPAN2, TSPAN31, TSPAN5, TSPAN9, TSPYL1, TSR1, TST, TSTD3P, TTC1, TTC12,
TTC13, TTC14, TTC16, TTC23L, TTC3, TTC33, TTC39A, TTC39C, TTC4, TTC7A, TTC9C, TTF2, TTI2, TTK, TTL, TTLL1, TTLL12, TTLL7, TTPAL, TTYH2, TUB, TUBB, TUBB2B, TUBB3, TUBB4B,
TUBGCP2, TUBGCP3, TUFM, TULP4, TUSC1, TUT4, TWF1, TWSG1, TXLNG, TXN2, TXNDC11, TXNDC15, TXNDC5, TXNL4A, TXNL4B, TYMS, TYW3, TYW5, TZMP1, U2AF1L4, UACA, UBAC2, UBALD1, UBALD2, UBAP2,
UBC, UBE2A, UBE2D2, UBE2D3, UBE2E1, UBE2E3, UBE2F, UBE2F-SCLY, UBE2H, UBE2I, UBE2J1, UBE2J2, UBE2L5, UBE2O, UBE2Q1, UBE2R2, UBE2S, UBE2V2, UBE3C, UBE4B, UBIAD1, UBOX5, UBP1, UBR2, UBR5,
UBTD1, UBTF, UBXN1, UBXN2A, UCHL5, UCK2, UCKL1, UCP2, UEVLD, UFL1, UGCG, UGDH, UGT8, ULBP2, ULK3, UMPS, UNC5A, UNC5B, UNKL, UPF1, UPF2, UPF3B, UPK3BL1, UQCC4, UQCC5,
UQCRQ, URB2, URGCP, URGCP-MRPS24, USF1, USF2, USHBP1, USP10, USP12, USP13, USP14, USP22, USP3, USP30, USP31, USP34, USP35, USP4, USP42, USP43, USP46, USP49, UTP14A, UTP15, UTP4,
UTRN, UVSSA, VAMP7, VANGL1, VANGL2, VAPA, VARS1, VASP, VAV2, VAX2, VCAN, VEGFA, VEZT, VGF, VGLL3, VGLL4, VIM, VKORC1, VMA12, VMA21, VOPP1, VPS13A, VPS16, VPS26C, VPS28,
VPS29, VPS36, VPS37D, VPS39, VPS45, VPS4A, VPS51, VPS72, VRK3, VSIG10, VSNL1, VSTM2A, VSTM2B, VWA2, VWA8, VWDE, WASHC2C, WBP4, WDHD1, WDR17, WDR18, WDR19, WDR26, WDR31, WDR33,
WDR35, WDR36, WDR37, WDR45, WDR5, WDR53, WDR59, WDR62, WDR73, WDR81, WDR90, WDR93, WDTC1, WHAMM, WIPF2, WIPI2, WNT2, WNT2B, WNT5B, WNT7A, WNT7B, WNT8A, WNT9A, WRAP73, WTIP,
WWC1, WWC2, WWOX, WWTR1, XKR4, XKR6, XKR8, XPNPEP3, XPO1, XPO5, XPO6, XRCC2, XRCC3, XRCC4, XXYLT1, XYLB, YAF2, YAP1, YARS1, YBX1, YBX3, YIF1B, YIPF3, YPEL3, YTHDF1,
YWHAE, YWHAH, YWHAZ, YY1, ZBED11, ZBED4, ZBED6, ZBED8, ZBED8L, ZBTB18, ZBTB20, ZBTB22, ZBTB25, ZBTB33, ZBTB34, ZBTB35, ZBTB37, ZBTB38, ZBTB39, ZBTB4, ZBTB40, ZBTB41, ZBTB48, ZBTB5, ZBTB7B,
ZBTB8A, ZBTB9, ZC2HC1A, ZC3H11A, ZC3H12C, ZC3H13, ZC3HAV1, ZC3HC1, ZCCHC2, ZCCHC9, ZCWPW1, ZDHHC12, ZDHHC14, ZDHHC17, ZDHHC18, ZDHHC2, ZDHHC22, ZDHHC23, ZDHHC4, ZDHHC5, ZDHHC8, ZEB1, ZEB2, ZER1, ZFAND1,
ZFAND2B, ZFAND4, ZFHX2, ZFP1, ZFP14, ZFP28, ZFP36L1, ZFP69, ZFPL1, ZFYVE1, ZFYVE21, ZHX1, ZHX1-C8orf76, ZHX3, ZIC2, ZIK1, ZKSCAN4, ZMAT3, ZMIZ1, ZMYM2, ZMYM5, ZMYND10, ZMYND8, ZNF140, ZNF148,
ZNF155, ZNF18, ZNF200, ZNF212, ZNF213, ZNF217, ZNF236, ZNF239, ZNF25, ZNF26, ZNF263, ZNF268, ZNF277, ZNF281, ZNF30, ZNF304, ZNF326, ZNF331, ZNF334, ZNF34, ZNF354B, ZNF367, ZNF391, ZNF395, ZNF398,
ZNF410, ZNF416, ZNF432, ZNF436, ZNF444, ZNF449, ZNF460, ZNF48, ZNF487, ZNF488, ZNF511, ZNF511-PRAP1, ZNF516, ZNF518A, ZNF524, ZNF527, ZNF540, ZNF555, ZNF567, ZNF569, ZNF570, ZNF571, ZNF573, ZNF576, ZNF584,
ZNF585A, ZNF587B, ZNF593, ZNF596, ZNF598, ZNF599, ZNF608, ZNF609, ZNF614, ZNF621, ZNF629, ZNF630, ZNF638, ZNF639, ZNF644, ZNF646, ZNF652, ZNF664, ZNF668, ZNF672, ZNF692, ZNF7, ZNF706, ZNF710, ZNF713,
ZNF736, ZNF740, ZNF746, ZNF75D, ZNF76, ZNF761, ZNF764, ZNF77, ZNF771, ZNF775, ZNF782, ZNF783, ZNF786, ZNF787, ZNF81, ZNF813, ZNF821, ZNF827, ZNF841, ZNF865, ZNF875, ZNFX1, ZNHIT3, ZNRD2, ZNRF1,
ZNRF2, ZSCAN2, ZSCAN30, ZSCAN9, ZSWIM2, ZSWIM4, ZSWIM6, ZYX, ZZZ3
